Organism: Homo sapiens
Source: GTRD 20.06 (part 2 of 5)
Method: at least one ChIP-seq meta-cluster of the factor in the promoter, -1000 to +100 bp from the transcription start site

Bound genes, continued:
CRYZ, CRYZL1, CRYZL2P, CRYZL2P-SEC16B, CS, CSAD, CSDE1, CSF2RB, CSGALNACT1, CSGALNACT2, CSGALNACT2-DT, CSK, CSKMT, CSNK1A1, CSNK1D, CSNK1E, CSNK1G1, CSNK1G2, CSNK1G2-AS1, CSNK2A1, CSNK2A2, CSNK2B, CSPG4, CSPG4P13, CSPG5,
CSPP1, CSRNP1, CSRNP2, CSRP1, CSRP1-AS1, CSRP2, CST3, CST7, CSTB, CSTF2, CSTF2T, CSTF3, CSTF3-DT, CSTPP1, CT62, CT66, CT75, CTB-30L5.1, CTBP1, CTBP1-AS, CTBP1-DT, CTBP2, CTCF, CTDNEP1, CTDP1,
CTDP1-DT, CTDSP1, CTDSP2, CTF1, CTF2P, CTH, CTIF, CTNNA1, CTNNA1-AS1, CTNNA2, CTNNB1, CTNNBIP1, CTNNBL1, CTNND1, CTNND2, CTNS, CTPS1, CTPS2, CTR9, CTSA, CTSB, CTSC, CTSD, CTSF, CTSH,
CTSL, CTSZ, CTTN, CTTNBP2, CTTNBP2NL, CTU1, CTU2, CUEDC1, CUEDC2, CUL1, CUL2, CUL3, CUL4A, CUL4B, CUL5, CUL7, CUL9, CUTA, CUX1, CWC15, CWC22, CWC25, CWC27, CXADR, CXCL1,
CXCL16, CXCL2, CXCL3, CXCL5, CXCR3, CXCR4, CXorf38, CXorf58, CXXC1, CXXC1P1, CXXC4, CXXC5, CYB561, CYB561A3, CYB561D2, CYB5A, CYB5D1, CYB5D2, CYB5R4, CYBA, CYBC1, CYBRD1, CYC1, CYCS, CYFIP1,
CYFIP2, CYGB, CYLD, CYLD-AS1, CYMP, CYP1A1, CYP1B1, CYP20A1, CYP24A1, CYP26B1, CYP27B1, CYP2D8P, CYP2E1, CYP2G2P, CYP2R1, CYP2S1, CYP39A1, CYP46A1, CYP4F12, CYP4F22, CYP4F3, CYP4V2, CYP51A1, CYP51A1-AS1, CYREN,
CYRIB, CYS1, CYSRT1, CYTH1, CYTH2, CYTH3, CYTIP, CYTL1, CZIB, CZIB-DT, DAAM1, DAB1, DAB2IP, DACT3, DACT3-AS1, DAD1, DAG1, DAGLA, DAGLB, DALRD3, DANCR, DAP, DAP3, DAPK1, DAPK3,
DARS1-AS1, DAXX, DAZAP1, DAZAP2, DBF4, DBF4B, DBI, DBIL5P, DBN1, DBNDD1, DBNDD2, DBNL, DBP, DBR1, DBT, DBX2, DCAF1, DCAF11, DCAF12, DCAF13, DCAF15, DCAF16, DCAF17, DCAF4, DCAF5,
DCAF6, DCAF7, DCAF8, DCAKD, DCBLD1, DCDC1, DCDC2B, DCHS2, DCK, DCLK1, DCLK2, DCLK3, DCLRE1A, DCLRE1B, DCLRE1C, DCP1A, DCP1B, DCP2, DCPH1, DCPS, DCTN1, DCTN2, DCTN5, DCTN6, DCTN6-DT,
DCTPP1, DCUN1D2, DCUN1D5, DCXR, DCXR-DT, DDA1, DDAH2, DDB1, DDB2, DDHD1, DDHD1-DT, DDHD2, DDI2, DDIAS, DDIT3, DDIT4, DDIT4-AS1, DDIT4L, DDOST, DDRGK1, DDX1, DDX11, DDX18, DDX19A, DDX19A-DT,
DDX19B, DDX21, DDX23, DDX24, DDX27, DDX31, DDX39A, DDX39B, DDX39B-AS1, DDX3X, DDX41, DDX42, DDX46, DDX47, DDX49, DDX5, DDX50, DDX51, DDX54, DDX55, DDX59, DDX59-AS1, DDX60, DECR2, DEDD,
DEDD2, DEF6, DEF8, DEGS1, DEK, DELE1, DENND10, DENND1A, DENND1B, DENND2A, DENND2B, DENND2D, DENND3, DENND3-AS1, DENND4A, DENND4B, DENND4C, DENND5A, DENND6A-DT, DENR, DEPDC1, DEPDC5, DEPDC7, DEPP1, DEPTOR,
DERA, DERL2, DERL3, DES, DESI1, DESI2, DET1, DFFA, DFFB, DGAT1, DGAT2, DGAT2-DT, DGCR2, DGCR5-1, DGCR6L, DGCR8, DGKA, DGKD, DGKE, DGKG, DGKH, DGKQ, DGKZ, DGLUCY, DGUOK,
DGUOK-AS1, DHCR7, DHCR7-DT, DHDDS, DHDH, DHFR, DHFR2, DHH, DHH-AS1, DHODH, DHPS, DHRS1, DHRS11, DHRS12, DHRS13, DHRS3, DHRS4, DHRS4-AS1, DHRS4L1, DHRS4L2, DHRS7, DHRS7B, DHTKD1, DHX29, DHX30,
DHX33, DHX34, DHX35, DHX36, DHX37, DHX38, DHX40, DHX58, DHX8, DHX9, DIABLO, DIAPH1, DICER1, DICER1-AS1, DIDO1, DIMT1, DIP2A, DIP2B, DIP2C, DIPK1A, DIPK1B, DIRAS1, DIS3, DIS3L, DIS3L-AS1,
DIS3L2, DISC1, DISP2, DISP3, DIXDC1, DKC1, DKFZP434A062, DKK1, DKKL1, DLAT, DLC1, DLD, DLG2, DLG3, DLG4, DLG5, DLGAP1-AS6, DLGAP4, DLGAP4-AS1, DLGAP5, DLK2, DLL1, DLL3, DLL4, DLST,
DLX4, DMAC2, DMAC2L, DMAP1, DMC1, DMGDH, DMKN, DMPK, DMRT3, DMTF1, DMTF1-AS1, DMTN, DMWD, DMXL1, DMXL2, DNAAF1, DNAAF19, DNAAF2, DNAAF3, DNAAF4, DNAAF4-CCPG1, DNAAF5, DNAAF8, DNAAF9, DNAH10,
DNAH11, DNAH14, DNAH2, DNAH6, DNAI1, DNAI4, DNAI7, DNAJA1, DNAJA2, DNAJA2-DT, DNAJA4, DNAJA4-DT, DNAJB1, DNAJB11, DNAJB12, DNAJB14, DNAJB2, DNAJB4, DNAJB5, DNAJB5-DT, DNAJB8, DNAJC1, DNAJC10, DNAJC11, DNAJC13,
DNAJC14, DNAJC16, DNAJC17, DNAJC18, DNAJC19, DNAJC2, DNAJC21, DNAJC22, DNAJC24, DNAJC25, DNAJC25-GNG10, DNAJC27, DNAJC27-AS1, DNAJC28, DNAJC3, DNAJC3-DT, DNAJC5, DNAJC5B, DNAJC6, DNAJC7, DNAJC8, DNAJC9, DNAJC9-AS1, DNAL4, DNASE1L1,
DNASE1L2, DNASE2, DNHD1, DNLZ, DNM1, DNM1L, DNM2, DNM3, DNMBP, DNMBP-AS1, DNMT1, DNMT3A, DNMT3B, DNMT3L, DNPEP, DNPEP-AS1, DNPH1, DNTTIP1, DNTTIP2, DOC2A, DOC2B, DOCK11, DOCK4, DOCK7, DOCK7-DT,
DOCK8, DOCK9, DOHH, DOK1, DOK2, DOK4, DOK7, DOLK, DOLPP1, DONSON, DOP1A, DOP1B, DOT1L, DPAGT1, DPCD, DPEP2NB, DPF1, DPH1, DPH3, DPH6-DT, DPH7, DPM2, DPM3, DPP3, DPP7,
DPP8, DPP9, DPP9-AS1, DPPA2, DPY19L2, DPY19L2P1, DPY19L2P2, DPY19L3, DPY19L3-DT, DPY19L4, DPY30, DPYSL2, DPYSL3, DPYSL4, DR1, DRAM1, DRAP1, DRC10, DRC2, DRC3, DRC4, DRC9, DRD2, DRG1, DRG2,
DSC2, DSC3, DSCC1, DSE, DSG2, DSN1, DSP, DSP-AS1, DST, DSTN, DSTYK, DTD1, DTD2, DTL, DTNA, DTNBP1, DTWD1, DTWD2, DTX1, DTX3, DTX3L, DTX4, DUS1L, DUS2, DUS3L,
DUS4L, DUSP1, DUSP10, DUSP11, DUSP12, DUSP13B, DUSP15, DUSP16, DUSP18, DUSP22, DUSP23, DUSP28, DUSP3, DUSP4, DUSP5, DUSP6, DUSP7, DUT, DUT-AS1, DVL1, DVL2, DXO, DYM, DYNC1H1, DYNC1I1,
DYNC1I2, DYNC1LI1, DYNC1LI2, DYNC1LI2-DT, DYNC2H1, DYNC2I1, DYNC2I2, DYNC2LI1, DYNLL1, DYNLL2-DT, DYNLT1, DYNLT2, DYNLT2B, DYNLT3, DYRK1A, DYRK1B, DYRK3, DYRK4, DYSF, DZANK1, DZIP1L, DZIP3, E2F1, E2F2, E2F3,
E2F4, E2F6, E2F7, E4F1, EAF1, EAPP, EARS2, EBAG9, EBF2, EBF4, EBLN3P, EBNA1BP2, EBP, EBPL, ECD, ECE1, ECE2, ECEL1, ECH1, ECHDC1, ECHDC3, ECI1, ECI1-AS1, ECI2, ECI2-DT,
ECM1, ECPAS, ECSIT, ECT2, EDA, EDC3, EDC4, EDEM1, EDEM3, EDF1, EDN2, EDRF1, EDRF1-DT, EEA1, EED, EEF1A1, EEF1A1P23, EEF1AKMT1, EEF1AKMT2, EEF1AKMT3, EEF1B2, EEF1D, EEF2, EEF2K, EEF2KMT,
EEFSEC, EEIG1, EEIG2, EEPD1, EFCAB11, EFCAB12, EFCAB13, EFCAB14, EFCAB14-AS1, EFCAB6, EFCAB7, EFEMP2, EFHB, EFHC1, EFHD1, EFL1, EFNA1, EFNA3, EFNB1, EFNB2, EFNB3, EFR3A, EFTUD2, EGFL7, EGLN2,
EGLN3, EGR1, EGR2, EHBP1, EHBP1L1, EHD1, EHD2, EHD3, EHHADH, EHMT1, EHMT2, EI24, EID1, EID2, EIF1, EIF1AD, EIF1AX, EIF1B, EIF2A, EIF2AK1, EIF2AK3-DT, EIF2AK4, EIF2B1, EIF2B2, EIF2B3,
EIF2B4, EIF2B5, EIF2D, EIF2S1, EIF2S3, EIF3B, EIF3D, EIF3E, EIF3F, EIF3G, EIF3H, EIF3I, EIF3J, EIF3J-DT, EIF3K, EIF3M, EIF4A1, EIF4A2, EIF4A3, EIF4B, EIF4E, EIF4E1B, EIF4E2, EIF4EBP1, EIF4EBP2,
EIF4EBP3, EIF4ENIF1, EIF4G1, EIF4G2, EIF4G3, EIF4H, EIF5A, EIF5A2, EIF5B, EIPR1, ELAC1, ELAC2, ELANE, ELAPOR1, ELAVL1, ELAVL2, ELF1, ELF2, ELF4, ELFN1-AS1, ELFN2, ELK1, ELK3, ELK4, ELL,
ELL2, ELL3, ELMO2, ELMO3, ELMOD2, ELMOD3, ELOA, ELOA-AS1, ELOB, ELOC, ELOVL1, ELOVL2, ELOVL2-AS1, ELOVL7, ELP1, ELP2, ELP3, ELP5, ELP6, EMB, EMBP1, EMC1, EMC1-AS1, EMC10, EMC2,
EMC3, EMC4, EMC8, EMD, EME1, EME2, EMG1, EMG1-1, EMILIN2, EML1, EML2, EML2-AS1, EML3, EML4-AS1, EML6, EMP1, EMP2, EMP3, EMX1, EMX2, ENAH, ENC1, ENDOD1, ENDOG, ENDOV,
ENGASE, ENKD1, ENKUR, ENO1, ENO1-AS1, ENO3, ENOPH1, ENPP1, ENPP2, ENPP3, ENPP5, ENSA, ENSG00000063587, ENSG00000064489, ENSG00000100101, ENSG00000105793, ENSG00000111671, ENSG00000111780, ENSG00000111850, ENSG00000115239, ENSG00000116957, ENSG00000120709, ENSG00000124224, ENSG00000124593, ENSG00000130703,
ENSG00000132832, ENSG00000133961, ENSG00000137843, ENSG00000139323, ENSG00000140650, ENSG00000141858, ENSG00000141979, ENSG00000142539, ENSG00000144455, ENSG00000144785, ENSG00000145391, ENSG00000148362, ENSG00000151327, ENSG00000154874, ENSG00000156273, ENSG00000158169, ENSG00000158747, ENSG00000159216, ENSG00000159239, ENSG00000163156, ENSG00000163602, ENSG00000164053, ENSG00000164616, ENSG00000165121, ENSG00000166104,
ENSG00000167774, ENSG00000167807, ENSG00000168852, ENSG00000169093, ENSG00000170919, ENSG00000171570, ENSG00000171714, ENSG00000174840, ENSG00000176124, ENSG00000176222, ENSG00000176659, ENSG00000176700, ENSG00000176933, ENSG00000177337, ENSG00000177738, ENSG00000178458, ENSG00000178636, ENSG00000178882, ENSG00000180385, ENSG00000181222, ENSG00000182057, ENSG00000184012, ENSG00000184220, ENSG00000185168, ENSG00000186152,
ENSG00000186184, ENSG00000186301, ENSG00000186448, ENSG00000186854, ENSG00000187812, ENSG00000188002, ENSG00000188185, ENSG00000188223, ENSG00000188280, ENSG00000188365, ENSG00000196096, ENSG00000196295, ENSG00000196605, ENSG00000196826, ENSG00000196951, ENSG00000197182, ENSG00000197912, ENSG00000197943, ENSG00000198106, ENSG00000198211, ENSG00000198948, ENSG00000199831, ENSG00000201533, ENSG00000202360, ENSG00000203321,
ENSG00000203441, ENSG00000203546, ENSG00000203706, ENSG00000203761, ENSG00000203804, ENSG00000204055, ENSG00000204060, ENSG00000204188, ENSG00000204422, ENSG00000204709, ENSG00000204872, ENSG00000205056, ENSG00000205361, ENSG00000205534, ENSG00000205622, ENSG00000205794, ENSG00000206120, ENSG00000206828, ENSG00000207922, ENSG00000213160, ENSG00000213204, ENSG00000213888, ENSG00000213904, ENSG00000213999, ENSG00000214145,
ENSG00000214265, ENSG00000214347, ENSG00000214369, ENSG00000214433, ENSG00000214439, ENSG00000214646, ENSG00000214826, ENSG00000214881, ENSG00000214900, ENSG00000214999, ENSG00000215154, ENSG00000215156, ENSG00000215158, ENSG00000215237, ENSG00000215367, ENSG00000215447, ENSG00000215464, ENSG00000215486, ENSG00000215790, ENSG00000215878, ENSG00000217159, ENSG00000217801, ENSG00000218672, ENSG00000219993, ENSG00000220804,
ENSG00000220871, ENSG00000220908, ENSG00000221031, ENSG00000221990, ENSG00000223473, ENSG00000223478, ENSG00000223508, ENSG00000223635, ENSG00000223653, ENSG00000223669, ENSG00000223725, ENSG00000223734, ENSG00000223745, ENSG00000223768, ENSG00000223791, ENSG00000223797, ENSG00000224032, ENSG00000224043, ENSG00000224063, ENSG00000224086, ENSG00000224093, ENSG00000224157, ENSG00000224311, ENSG00000224318, ENSG00000224358,
ENSG00000224407, ENSG00000224418, ENSG00000224441, ENSG00000224467, ENSG00000224505, ENSG00000224579, ENSG00000224614, ENSG00000224616, ENSG00000224647, ENSG00000224669, ENSG00000224713, ENSG00000224886, ENSG00000224888, ENSG00000224927, ENSG00000224988, ENSG00000225039, ENSG00000225046, ENSG00000225138, ENSG00000225398, ENSG00000225422, ENSG00000225446, ENSG00000225511, ENSG00000225513, ENSG00000225521, ENSG00000225760,
ENSG00000225806, ENSG00000225880, ENSG00000225938, ENSG00000225969, ENSG00000225975, ENSG00000225979, ENSG00000226200, ENSG00000226314, ENSG00000226419, ENSG00000226435, ENSG00000226510, ENSG00000226553, ENSG00000226747, ENSG00000226756, ENSG00000226819, ENSG00000226822, ENSG00000226853, ENSG00000226856, ENSG00000226864, ENSG00000226900, ENSG00000226912, ENSG00000226944, ENSG00000226968, ENSG00000227110, ENSG00000227295,
ENSG00000227398, ENSG00000227406, ENSG00000227438, ENSG00000227540, ENSG00000227543, ENSG00000227589, ENSG00000227702, ENSG00000227773, ENSG00000227790, ENSG00000227845, ENSG00000228015, ENSG00000228043, ENSG00000228144, ENSG00000228175, ENSG00000228201, ENSG00000228265, ENSG00000228274, ENSG00000228288, ENSG00000228293, ENSG00000228323, ENSG00000228327, ENSG00000228330, ENSG00000228340, ENSG00000228350, ENSG00000228393,
ENSG00000228616, ENSG00000228624, ENSG00000228709, ENSG00000228737, ENSG00000228782, ENSG00000228791, ENSG00000228801, ENSG00000228816, ENSG00000228903, ENSG00000228917, ENSG00000229048, ENSG00000229083, ENSG00000229155, ENSG00000229162, ENSG00000229167, ENSG00000229259, ENSG00000229291, ENSG00000229388, ENSG00000229498, ENSG00000229539, ENSG00000229582, ENSG00000229666, ENSG00000229715, ENSG00000229766, ENSG00000229820,
ENSG00000229862, ENSG00000229931, ENSG00000229947, ENSG00000229970, ENSG00000230021, ENSG00000230039, ENSG00000230061, ENSG00000230080, ENSG00000230084, ENSG00000230091, ENSG00000230124, ENSG00000230155, ENSG00000230185, ENSG00000230216, ENSG00000230313, ENSG00000230337, ENSG00000230400, ENSG00000230530, ENSG00000230555, ENSG00000230641, ENSG00000230658, ENSG00000230731, ENSG00000230866, ENSG00000231154, ENSG00000231170,
ENSG00000231188, ENSG00000231294, ENSG00000231304, ENSG00000231441, ENSG00000231561, ENSG00000231715, ENSG00000231770, ENSG00000231840, ENSG00000231856, ENSG00000231881, ENSG00000231920, ENSG00000231976, ENSG00000232022, ENSG00000232063, ENSG00000232065, ENSG00000232098, ENSG00000232104, ENSG00000232298, ENSG00000232352, ENSG00000232445, ENSG00000232504, ENSG00000232518, ENSG00000232624, ENSG00000232687, ENSG00000232874,
ENSG00000233008, ENSG00000233058, ENSG00000233098, ENSG00000233396, ENSG00000233483, ENSG00000233509, ENSG00000233529, ENSG00000233613, ENSG00000233797, ENSG00000233806, ENSG00000233825, ENSG00000233860, ENSG00000233871, ENSG00000233937, ENSG00000234062, ENSG00000234076, ENSG00000234142, ENSG00000234233, ENSG00000234336, ENSG00000234350, ENSG00000234494, ENSG00000234509, ENSG00000234620, ENSG00000234685, ENSG00000234721,
ENSG00000234789, ENSG00000234928, ENSG00000235010, ENSG00000235013, ENSG00000235015, ENSG00000235035, ENSG00000235042, ENSG00000235084, ENSG00000235151, ENSG00000235189, ENSG00000235237, ENSG00000235280, ENSG00000235354, ENSG00000235361, ENSG00000235501, ENSG00000235513, ENSG00000235549, ENSG00000235734, ENSG00000235790, ENSG00000235944, ENSG00000235945, ENSG00000235988, ENSG00000236008, ENSG00000236017, ENSG00000236021,
ENSG00000236200, ENSG00000236255, ENSG00000236269, ENSG00000236382, ENSG00000236514, ENSG00000236519, ENSG00000236617, ENSG00000236790, ENSG00000236848, ENSG00000236953, ENSG00000237021, ENSG00000237054, ENSG00000237126, ENSG00000237139, ENSG00000237265, ENSG00000237276, ENSG00000237301, ENSG00000237352, ENSG00000237517, ENSG00000237601, ENSG00000237747, ENSG00000237753, ENSG00000237854, ENSG00000237863, ENSG00000237938,
ENSG00000237947, ENSG00000238045, ENSG00000238058, ENSG00000238123, ENSG00000238166, ENSG00000238279, ENSG00000238287, ENSG00000239523, ENSG00000239556, ENSG00000239881, ENSG00000239911, ENSG00000239985, ENSG00000240050, ENSG00000240063, ENSG00000240790, ENSG00000240875, ENSG00000241146, ENSG00000241334, ENSG00000241695, ENSG00000241990, ENSG00000242073, ENSG00000242242, ENSG00000242337, ENSG00000242387, ENSG00000242640,
ENSG00000242759, ENSG00000243024, ENSG00000243479, ENSG00000243766, ENSG00000244036, ENSG00000244153, ENSG00000244183, ENSG00000244239, ENSG00000244361, ENSG00000244513, ENSG00000244627, ENSG00000244649, ENSG00000244879, ENSG00000245059, ENSG00000245112, ENSG00000245281, ENSG00000245322, ENSG00000245468, ENSG00000245552, ENSG00000245694, ENSG00000245750, ENSG00000245904, ENSG00000245910, ENSG00000245958, ENSG00000246095,
ENSG00000246250, ENSG00000246263, ENSG00000246323, ENSG00000246560, ENSG00000246877, ENSG00000246889, ENSG00000247199, ENSG00000247317, ENSG00000247324, ENSG00000247699, ENSG00000247735, ENSG00000248015, ENSG00000248050, ENSG00000248092, ENSG00000248101, ENSG00000248121, ENSG00000248275, ENSG00000248278, ENSG00000248503, ENSG00000248861, ENSG00000248925, ENSG00000248996, ENSG00000249069, ENSG00000249112, ENSG00000249116,
ENSG00000249141, ENSG00000249207, ENSG00000249240, ENSG00000249249, ENSG00000249293, ENSG00000249357, ENSG00000249406, ENSG00000249494, ENSG00000249572, ENSG00000249590, ENSG00000249599, ENSG00000249666, ENSG00000249673, ENSG00000249679, ENSG00000249740, ENSG00000249776, ENSG00000249881, ENSG00000249898, ENSG00000250061, ENSG00000250114, ENSG00000250159, ENSG00000250222, ENSG00000250299, ENSG00000250339, ENSG00000250343,
ENSG00000250496, ENSG00000250600, ENSG00000250622, ENSG00000250644, ENSG00000250762, ENSG00000250770, ENSG00000250910, ENSG00000250961, ENSG00000251131, ENSG00000251161, ENSG00000251396, ENSG00000251405, ENSG00000251445, ENSG00000251450, ENSG00000251508, ENSG00000251537, ENSG00000252139, ENSG00000252211, ENSG00000253133, ENSG00000253172, ENSG00000253320, ENSG00000253390, ENSG00000253395, ENSG00000253410, ENSG00000253477,
ENSG00000253549, ENSG00000253552, ENSG00000253582, ENSG00000253603, ENSG00000253617, ENSG00000253633, ENSG00000253653, ENSG00000253666, ENSG00000253669, ENSG00000253695, ENSG00000253720, ENSG00000253917, ENSG00000254027, ENSG00000254067, ENSG00000254131, ENSG00000254197, ENSG00000254271, ENSG00000254333, ENSG00000254363, ENSG00000254483, ENSG00000254590, ENSG00000254635, ENSG00000254670, ENSG00000254678, ENSG00000254692,
ENSG00000254699, ENSG00000254712, ENSG00000254732, ENSG00000254762, ENSG00000254779, ENSG00000254791, ENSG00000254855, ENSG00000254860, ENSG00000254929, ENSG00000254979, ENSG00000255050, ENSG00000255073, ENSG00000255085, ENSG00000255121, ENSG00000255139, ENSG00000255182, ENSG00000255198, ENSG00000255234, ENSG00000255236, ENSG00000255254, ENSG00000255292, ENSG00000255339, ENSG00000255354, ENSG00000255432, ENSG00000255439,
ENSG00000255507, ENSG00000255508, ENSG00000255513, ENSG00000255517, ENSG00000255522, ENSG00000255552, ENSG00000255568, ENSG00000255585, ENSG00000255663, ENSG00000255730, ENSG00000255835, ENSG00000255872, ENSG00000255916, ENSG00000255921, ENSG00000255949, ENSG00000255992, ENSG00000256028, ENSG00000256030, ENSG00000256073, ENSG00000256100, ENSG00000256377, ENSG00000256500, ENSG00000256514, ENSG00000256591, ENSG00000256594,
ENSG00000256632, ENSG00000256646, ENSG00000256664, ENSG00000256825, ENSG00000256861, ENSG00000256948, ENSG00000256950, ENSG00000256966, ENSG00000256982, ENSG00000257065, ENSG00000257135, ENSG00000257252, ENSG00000257303, ENSG00000257327, ENSG00000257341, ENSG00000257355, ENSG00000257433, ENSG00000257488, ENSG00000257489, ENSG00000257520, ENSG00000257582, ENSG00000257718, ENSG00000257767, ENSG00000257800, ENSG00000257839,
ENSG00000257921, ENSG00000258017, ENSG00000258082, ENSG00000258101, ENSG00000258256, ENSG00000258285, ENSG00000258288, ENSG00000258311, ENSG00000258325, ENSG00000258373, ENSG00000258376, ENSG00000258384, ENSG00000258457, ENSG00000258465, ENSG00000258474, ENSG00000258504, ENSG00000258507, ENSG00000258539, ENSG00000258592, ENSG00000258595, ENSG00000258620, ENSG00000258633, ENSG00000258653, ENSG00000258658, ENSG00000258674,
ENSG00000258677, ENSG00000258691, ENSG00000258704, ENSG00000258728, ENSG00000258748, ENSG00000258777, ENSG00000258778, ENSG00000258790, ENSG00000258881, ENSG00000258924, ENSG00000258957, ENSG00000258982, ENSG00000258998, ENSG00000259003, ENSG00000259053, ENSG00000259066, ENSG00000259080, ENSG00000259088, ENSG00000259130, ENSG00000259132, ENSG00000259164, ENSG00000259171, ENSG00000259215, ENSG00000259319, ENSG00000259347,
ENSG00000259349, ENSG00000259372, ENSG00000259380, ENSG00000259424, ENSG00000259467, ENSG00000259522, ENSG00000259621, ENSG00000259655, ENSG00000259675, ENSG00000259687, ENSG00000259709, ENSG00000259784, ENSG00000259788, ENSG00000259826, ENSG00000259827, ENSG00000259943, ENSG00000259984, ENSG00000260000, ENSG00000260007, ENSG00000260018, ENSG00000260101, ENSG00000260148, ENSG00000260156, ENSG00000260170, ENSG00000260219,
ENSG00000260233, ENSG00000260274, ENSG00000260282, ENSG00000260285, ENSG00000260338, ENSG00000260342, ENSG00000260352, ENSG00000260404, ENSG00000260430, ENSG00000260475, ENSG00000260498, ENSG00000260519, ENSG00000260526, ENSG00000260537, ENSG00000260565, ENSG00000260572, ENSG00000260641, ENSG00000260657, ENSG00000260669, ENSG00000260702, ENSG00000260714, ENSG00000260729, ENSG00000260735, ENSG00000260742, ENSG00000260776,
ENSG00000260778, ENSG00000260782, ENSG00000260874, ENSG00000260899, ENSG00000260927, ENSG00000260992, ENSG00000261002, ENSG00000261029, ENSG00000261067, ENSG00000261071, ENSG00000261147, ENSG00000261202, ENSG00000261215, ENSG00000261242, ENSG00000261303, ENSG00000261420, ENSG00000261423, ENSG00000261427, ENSG00000261431, ENSG00000261459, ENSG00000261485, ENSG00000261487, ENSG00000261553, ENSG00000261595, ENSG00000261604,
ENSG00000261691, ENSG00000261884, ENSG00000261886, ENSG00000262099, ENSG00000262304, ENSG00000262481, ENSG00000262633, ENSG00000262660, ENSG00000262703, ENSG00000262879, ENSG00000263020, ENSG00000263063, ENSG00000263212, ENSG00000263293, ENSG00000263307, ENSG00000263370, ENSG00000263585, ENSG00000263620, ENSG00000263627, ENSG00000263709, ENSG00000263809, ENSG00000263884, ENSG00000263917, ENSG00000263963, ENSG00000264066,
ENSG00000264187, ENSG00000264300, ENSG00000264538, ENSG00000264545, ENSG00000264589, ENSG00000264668, ENSG00000264772, ENSG00000264914, ENSG00000264920, ENSG00000265008, ENSG00000265028, ENSG00000265257, ENSG00000265342, ENSG00000265451, ENSG00000266013, ENSG00000266202, ENSG00000266718, ENSG00000266728, ENSG00000266824, ENSG00000266904, ENSG00000266913, ENSG00000266929, ENSG00000266933, ENSG00000266955, ENSG00000267001,
ENSG00000267002, ENSG00000267036, ENSG00000267110, ENSG00000267120, ENSG00000267121, ENSG00000267125, ENSG00000267140, ENSG00000267147, ENSG00000267173, ENSG00000267179, ENSG00000267188, ENSG00000267191, ENSG00000267261, ENSG00000267265, ENSG00000267278, ENSG00000267280, ENSG00000267299, ENSG00000267314, ENSG00000267321, ENSG00000267322, ENSG00000267340, ENSG00000267360, ENSG00000267395, ENSG00000267409, ENSG00000267416,
ENSG00000267422, ENSG00000267432, ENSG00000267452, ENSG00000267475, ENSG00000267477, ENSG00000267506, ENSG00000267512, ENSG00000267519, ENSG00000267530, ENSG00000267532, ENSG00000267552, ENSG00000267598, ENSG00000267623, ENSG00000267699, ENSG00000267733, ENSG00000267737, ENSG00000267740, ENSG00000267750, ENSG00000267751, ENSG00000267760, ENSG00000267778, ENSG00000267786, ENSG00000267827, ENSG00000267852, ENSG00000267858,
ENSG00000267905, ENSG00000267952, ENSG00000267986, ENSG00000268061, ENSG00000268133, ENSG00000268163, ENSG00000268173, ENSG00000268230, ENSG00000268266, ENSG00000268279, ENSG00000268400, ENSG00000268510, ENSG00000268643, ENSG00000268744, ENSG00000268750, ENSG00000268751, ENSG00000268784, ENSG00000268790, ENSG00000268849, ENSG00000268858, ENSG00000268870, ENSG00000269032, ENSG00000269037, ENSG00000269054, ENSG00000269107,
ENSG00000269139, ENSG00000269145, ENSG00000269172, ENSG00000269181, ENSG00000269243, ENSG00000269303, ENSG00000269388, ENSG00000269403, ENSG00000269476, ENSG00000269514, ENSG00000269533, ENSG00000269547, ENSG00000269580, ENSG00000269590, ENSG00000269646, ENSG00000269755, ENSG00000269859, ENSG00000269921, ENSG00000269961, ENSG00000270024, ENSG00000270149, ENSG00000270177, ENSG00000270249, ENSG00000270330, ENSG00000270344,
ENSG00000270419, ENSG00000270504, ENSG00000270604, ENSG00000270607, ENSG00000270673, ENSG00000270761, ENSG00000270775, ENSG00000270876, ENSG00000270982, ENSG00000271040, ENSG00000271099, ENSG00000271109, ENSG00000271119, ENSG00000271200, ENSG00000271335, ENSG00000271343, ENSG00000271361, ENSG00000271378, ENSG00000271380, ENSG00000271443, ENSG00000271538, ENSG00000271576, ENSG00000271741, ENSG00000271784, ENSG00000271849,
ENSG00000271853, ENSG00000271855, ENSG00000271888, ENSG00000271918, ENSG00000271938, ENSG00000271949, ENSG00000271991, ENSG00000272081, ENSG00000272086, ENSG00000272139, ENSG00000272145, ENSG00000272146, ENSG00000272162, ENSG00000272172, ENSG00000272205, ENSG00000272269, ENSG00000272273, ENSG00000272277, ENSG00000272410, ENSG00000272446, ENSG00000272459, ENSG00000272502, ENSG00000272523, ENSG00000272524, ENSG00000272525,
ENSG00000272556, ENSG00000272562, ENSG00000272617, ENSG00000272645, ENSG00000272647, ENSG00000272662, ENSG00000272663, ENSG00000272677, ENSG00000272679, ENSG00000272692, ENSG00000272721, ENSG00000272734, ENSG00000272741, ENSG00000272752, ENSG00000272772, ENSG00000272822, ENSG00000272853, ENSG00000272865, ENSG00000272869, ENSG00000272888, ENSG00000272894, ENSG00000272896, ENSG00000272916, ENSG00000272921, ENSG00000272933,
ENSG00000272967, ENSG00000272980, ENSG00000272994, ENSG00000273004, ENSG00000273015, ENSG00000273025, ENSG00000273129, ENSG00000273154, ENSG00000273155, ENSG00000273179, ENSG00000273184, ENSG00000273189, ENSG00000273217, ENSG00000273257, ENSG00000273269, ENSG00000273297, ENSG00000273331, ENSG00000273341, ENSG00000273345, ENSG00000273432, ENSG00000273472, ENSG00000273677, ENSG00000273724, ENSG00000273796, ENSG00000273812,
ENSG00000274086, ENSG00000274259, ENSG00000274269, ENSG00000274322, ENSG00000274430, ENSG00000274605, ENSG00000274760, ENSG00000274775, ENSG00000274798, ENSG00000274823, ENSG00000274922, ENSG00000274934, ENSG00000275038, ENSG00000275198, ENSG00000275406, ENSG00000275437, ENSG00000275559, ENSG00000275613, ENSG00000275645, ENSG00000275646, ENSG00000275674, ENSG00000276087, ENSG00000276089, ENSG00000276116, ENSG00000276609,
ENSG00000276670, ENSG00000276784, ENSG00000276805, ENSG00000276958, ENSG00000276991, ENSG00000277013, ENSG00000277108, ENSG00000277142, ENSG00000277460, ENSG00000277465, ENSG00000277500, ENSG00000277511, ENSG00000277524, ENSG00000277599, ENSG00000277602, ENSG00000277830, ENSG00000278013, ENSG00000278050, ENSG00000278144, ENSG00000278217, ENSG00000278330, ENSG00000278404, ENSG00000278572, ENSG00000278822, ENSG00000278861,
ENSG00000278922, ENSG00000278952, ENSG00000278966, ENSG00000279005, ENSG00000279017, ENSG00000279029, ENSG00000279063, ENSG00000279086, ENSG00000279114, ENSG00000279126, ENSG00000279140, ENSG00000279154, ENSG00000279161, ENSG00000279164, ENSG00000279174, ENSG00000279227, ENSG00000279255, ENSG00000279257, ENSG00000279259, ENSG00000279283, ENSG00000279306, ENSG00000279329, ENSG00000279368, ENSG00000279393, ENSG00000279407,
ENSG00000279410, ENSG00000279422, ENSG00000279430, ENSG00000279431, ENSG00000279444, ENSG00000279446, ENSG00000279491, ENSG00000279539, ENSG00000279569, ENSG00000279581, ENSG00000279584, ENSG00000279601, ENSG00000279609, ENSG00000279610, ENSG00000279613, ENSG00000279637, ENSG00000279655, ENSG00000279660, ENSG00000279673, ENSG00000279689, ENSG00000279708, ENSG00000279742, ENSG00000279744, ENSG00000279747, ENSG00000279753

Factor: KLF1 (KLF transcription factor 1)
